SSBP2 (Homo sapiens): relations recorded in MSigDB transcription factor motif sets

SSBP2 has its expression controlled by CRX; FOXO4; MAZ; MYB; NF1; NR3C1; SPZ1; SREBF1; STAT1; STAT2; STAT5A; TCF3; TFAP4; VDR.